Organism: Homo sapiens
Source: Human Phenotype Ontology gene annotations

Genes with this phenotype in their diseases (5):
- CA2 (carbonic anhydrase 2): autosomal recessive osteopetrosis 3 (OMIM:259730); Osteopetrosis with renal tubular acidosis (ORPHA:2785, frequent)
- CLCN7 (Cl-/H+ antiporter 7): autosomal dominant osteopetrosis 2 (OMIM:166600)
- OCRL (OCRL inositol polyphosphate-5-phosphatase): oculocerebrorenal syndrome (OMIM:309000)
- PSAP (prosaposin): Gaucher disease due to saposin C deficiency (OMIM:610539, 1/1)
- TNFRSF11B (TNF receptor superfamily member 11b): juvenile Paget disease (OMIM:239000)

Genes in whose patients this phenotype was looked for and not seen (1):
- LRP5 (LDL receptor related protein 5): autosomal dominant osteopetrosis 1 (OMIM:607634, 0/10)

Phenotype: Elevated serum acid phosphatase
Identifier: HP:0003148
Synonyms: Acid phosphatase elevated
Parent terms: is a Abnormality of lysosomal metabolism
